Transcription factor: gcm (glial cells missing)
Species: Drosophila melanogaster
Database: TFLink, small- and large-scale evidence

Targets (20):
Ank, ATPsynbeta, CaMKII, CG11049-RE, CG11076, CG32017, ci, Ephrin, ey, Kif3C, mav, myo, ND-49, pan, rpr, RpS3A, sv, unc-13, unc-13-RB, unc-13-RC
